# Piperidin-(2E)-ylideneamine

Organism: Homo sapiens
Source: Probes & Drugs

Targets (6):
- NOS1 (nitric oxide synthase 1): biochemical pActivity 5.96
- NOS2 (nitric oxide synthase 2): biochemical pActivity 6.0
- KMT2A (lysine methyltransferase 2A): biochemical pActivity 4.4
- HSD17B10 (hydroxysteroid 17-beta dehydrogenase 10): biochemical pActivity 4.4
- NOS3 (nitric oxide synthase 3): biochemical pActivity 5.33
- MEN1 (menin 1): biochemical pActivity 4.4
